GO term: apoptosome
Species: Xenopus laevis
Database: Gene Ontology annotations
Description: A multisubunit protein complex involved in the signaling phase of the apoptotic process. In mammals it is typically composed of seven Apaf-1 subunits bound to cytochrome c and caspase-9. A similar complex to promote apoptosis is formed from homologous gene products in other eukaryotic organisms.
Identifier: GO:0043293
Parent terms: is a protein-containing complex; part of cytosol
Aspect: cellular component
Evidence codes: IEA electronic annotation

Genes annotated directly (1):
- apaf1.L (apoptotic peptidase activating factor 1 L homeolog): part of, IEA
